superficial stratum of p3B
Mus musculus (genes given as human orthologs), Harmonizome dataset Allen Brain Atlas Adult Mouse Brain Tissue Gene Expression Profiles

Set type: tissue
Association: gene-tissue associations by differential expression of gene across tissues
Measurement: gene expression by in situ hybridization

High expression (139):
CFTR, CABYR, CST3, HABP2, LIX1, KRT16, PITX2, NTSR1, UMPS, ACTL9, KCND3, KRT31, ST13, TOR1B, SSTR1, F13B, TMEM132C, SNAI3, GUCY2C, CD200R1, BLM, ITGB6, C2CD3, YWHAB, FAM110C,
FBLN1, DHRS7C, IAPP, ZSWIM5, BACE2, EFCAB5, SPATS2L, SEMA4B, YTHDF3, DNAJC13, ISL2, VASH2, SLC6A3, MAGI3, TMOD2, NSUN4, RHEBL1, ALDH1A1, KLHL1, ICAM4, DENND1B, LBH, VWCE, EIF5A, MYOC,
PRRT4, FGL2, IGF2, LYZL4, MYLK, SLC44A4, CCPG1, LAP3, WNT7B, TDRD9, ARSK, VWDE, EPS15, LDOC1, CPXM2, NEU3, FGF3, ALG8, CHRNB3, UNG, FANK1, TLR6, KDF1, DPPA4, PTHLH,
RAG1, CHRNA5, SLC13A3, P2RY10, CASQ1, BEND5, CBY1, CHRM5, CEP41, NTN1, FEZ1, COMMD5, EPPIN-WFDC6, LMO2, KHDRBS1, AK1, RAP1GAP2, LGALS4, PTGIS, ZSWIM1, LAIR1, LUC7L, EN1, TNFRSF17, UGT1A4,
RAB38, ZNG1A, LCK, YIPF4, MINDY3, PHF12, DPAGT1, C6orf120, CAVIN3, PNPLA2, FOXR1, RETREG1, MUC13, ASPRV1, PSMD10, VWA1, GSTM4, NRAP, ACE2, CTSS, DERA, LUM, IGF2BP3, PABPC4L, ART4,
ALPG, MYL6B, SIRT3, DCPH1, BAIAP2L1, EIF4G2, STC2, IFFO2, PABPC4, XCR1, CXCL13, RNASE4, IFNA4, ASPN

Low expression (240):
LCN6, SYCP3, IRF4, C4orf17, OAS2, SLX4IP, LOC100505767, SHOC1, KRT82, SGO1, ADRA1A, DTL, C8G, OMD, SYT5, PLAC8L1, GDPD5, RNF7, SMARCA4, NPB, AGXT2, EXD1, ZNF800, VSIG10L, IHO1,
ZNF341, SLC35E4, B3GNT7, SPATA22, STYXL2, POLH, ELAPOR2, SENP1, ABCA13, LAPTM4B, CASP16P, STPG3, UMODL1, REG3A, KCP, GABPA, IFT54, H1-3, RWDD3, SOCS3, MYBPC1, LOC100506944, TRPV2, TPGS2, TBC1D30,
COL27A1, TESK1, ZNF502, FRAS1, CEP152, FSTL4, QRICH1, APOBR, OR5AR1, SHC4, HIVEP3, ERICH3, CABLES1, RIN3, OR8D4, MEFV, DUSP4, TGM6, NINL, CDK6, OIT3, CEP128, ERICH6, LIG4, PTPRH,
BTNL2, NFAM1, ZNF606, GCFC2, ARL11, LYPD6, SNAPC2, ZNF274, ZNF595, IL5RA, TRAPPC3L, SS18, ZNF799, CIB1, PARD3B, SLC5A7, TRIM10, RNF19B, ADTRP, SLC30A7, TTC9B, COBLL1, SLC12A1, HEG1, CEACAM1,
ZSWIM2, MAGEB5, ZIC3, TBL1X, RHBDL3, TMEM190, MYRF, TNFAIP8, PRKD1, PCLAF, WDR17, ORMDL2, SLF1, RTP1, MCM7, TRIM36, TSGA10, SLC13A1, OR4K5, PIK3CB, HOXA2, AOC3, CA1, TM7SF2, FOXN2,
ABCC8, TMEM52, MIA2, PTER, TRIM8, PRSS33, UBE2E1, GIPR, ABCG8, MSH6, HGF, NPNT, STK17B, PCDHA13, SLC40A1, MROH9, FAM227A, ADAM11, COX18, TAF11, AWAT1, RASEF, CCDC169-SOHLH2, NUP153, TUBGCP6,
MXD1, AASS, TREM1, METAP1, CD207, AKAP14, ETFBKMT, BYSL, TRIM42, GML, FGF7, FARP1, CES5A, MRPS24, TRMT1L, NPVF, DPEP2, THEMIS, SLC13A2, TTLL4, ZDHHC21, MINPP1, ZNF771, GSTM2, CNTN3,
MTRFR, TLN2, ING3, TMEM217, LOC102288414, MEIG1, GNAI3, ZNF652, SLC35D1, FAM229B, OSBPL1A, REV3L, COL5A3, ZNHIT2, ZNF226, ZCCHC3, C10orf90, CCL5, MIER3, ZNF408, MGA, LILRB4, PENK, SPAG16, C1orf115,
CXorf65, TFF3, NEB, SKA1, NUP210L, CTNNA2, ACADM, ADAMTS15, STXBP5L, C11orf91, ROS1, MS4A13, LRRC34, SLURP1, CLDN23, HAAO, PLPP5, SETD2, RRM2, PCM1, RMDN3, VPS9D1, GRAP, THADA, MFSD2B,
PHC3, PHF3, MSH5, CACTIN, MAPK15, PDIA2, MYBPH, SDF2L1, EFCC1, KLRB1, RNASEH1, OTOF, CSTA, MDGA2, POLL
